Organism: Homo sapiens
Source: Enrichr library BioPlex 2017
Set type: proteins that physically interact with the named protein or belong to its complex
Resource: http://bioplex.hms.harvard.edu/

Genes (13):
- IL17RB (interleukin 17 receptor B)
- TRIM11 (tripartite motif containing 11)
- ISOC2 (isochorismatase domain containing 2)
- RGS20 (regulator of G protein signaling 20)
- SERPINB2 (serpin family B member 2)
- STAT2 (signal transducer and activator of transcription 2)
- ZNF785 (zinc finger protein 785)
- PGPEP1 (pyroglutamyl-peptidase I)
- FAM221B (family with sequence similarity 221 member B)
- ABHD18 (abhydrolase domain containing 18)
- MRM1 (mitochondrial rRNA methyltransferase 1)
- C1QTNF2 (C1q and TNF related 2)
- ETFBKMT (electron transfer flavoprotein subunit beta lysine methyltransferase)

Set: SELO
